Organism: Homo sapiens
Source: Harmonizome dataset SynGO Synaptic Gene Annotations
Set type: biological term
Association: gene-biological terms associations from curated gene annotations
Measurement: association by literature curation

Genes (11):
- AMPH (amphiphysin)
- AP2B1 (adaptor related protein complex 2 subunit beta 1)
- AP2M1 (adaptor related protein complex 2 subunit mu 1)
- AP2S1 (adaptor related protein complex 2 subunit sigma 1)
- CTBP1 (C-terminal binding protein 1)
- DNAJC6 (DnaJ heat shock protein family (Hsp40) member C6)
- EPN1 (epsin 1)
- EPS15 (epidermal growth factor receptor pathway substrate 15)
- EPS15L1 (epidermal growth factor receptor pathway substrate 15 like 1)
- PICALM (phosphatidylinositol binding clathrin assembly protein)
- SNAP91 (synaptosome associated protein 91)

Gene set: extrinsic component of presynaptic endocytic zone membrane
